Organism: Rattus norvegicus
Source: Rat Genome Database, Mammalian Phenotype annotations

Genes whose perturbation gives this phenotype (1):
- Shank2 (SH3 and multiple ankyrin repeat domains 2): PMID:29970986

Phenotype: abnormal social recognition
any anomaly in the ability of an individual to recognize another individual of the same species during repeated encounters
Identifier: MP:0020396
Synonyms: abnormal social memory retention
Parent terms: is a abnormal social investigation
